microRNA set: detection of hypoxia (GO:0070483)
Species: Homo sapiens
Database: miEAA, GO Annotations indirect mature

microRNAs (3):
- hsa-miR-10a-5p
- hsa-miR-29a-3p
- hsa-miR-29b-3p
